response to aldosterone
Canis lupus familiaris, Gene Ontology annotations

Any process that results in a change in state or activity of a cell or an organism (in terms of movement, secretion, enzyme production, gene expression, etc.) as a result of an aldosterone stimulus.

Identifier: GO:1904044
Parent terms: is a response to mineralocorticoid; is a response to alcohol; is a response to ketone
Aspect: biological process
Evidence codes: IEA electronic annotation

Genes annotated directly (3):
- SLC12A3 (solute carrier family 12 member 3): involved in, IEA
- STK39 (serine/threonine kinase 39): involved in, IEA
- WNK4 (WNK lysine deficient protein kinase 4): involved in, IEA
